GO term: integrin complex
Species: Drosophila melanogaster
Database: Gene Ontology annotations
Description: A protein complex that is composed of one alpha subunit and one beta subunit, both of which are members of the integrin superfamily of cell adhesion receptors; the complex spans the plasma membrane and binds to extracellular matrix ligands, cell-surface ligands, and soluble ligands.
Identifier: GO:0008305
Parent terms: is a protein complex involved in cell adhesion; is a plasma membrane signaling receptor complex
Aspect: cellular component
Evidence codes: IBA biological aspect of ancestor; IDA direct assay; IEA electronic annotation; IPI physical interaction; ISS sequence or structural similarity; NAS non-traceable author statement; TAS traceable author statement

Genes annotated directly (7):
- Itgbn (Integrin betanu subunit): part of, TAS PMID:10908592; NAS PMID:14519396; IDA PMID:23426364; IBA; 2 more
- scb (scab): part of, IDA PMID:23426364; IPI with mys PMID:9409675; IEA; IBA
- mew (multiple edematous wings): part of, NAS PMID:14519396; IDA PMID:7972082; IEA; IBA; 1 more
- if (inflated): part of, TAS PMID:10936444; NAS PMID:14519396; IDA PMID:7972082; IEA; 1 more
- ItgaPS5 (Integrin alphaPS5 subunit): part of, NAS PMID:14519396; IEA; ISS; IBA; 2 more
- ItgaPS4 (Integrin alphaPS4 subunit): part of, NAS PMID:14519396; IEA; ISS; IBA; 1 more
- mys (myospheroid): part of, IDA PMID:7972082; IPI with scb PMID:9409675; IBA; IEA
